microRNA set: Zswim5
Species: Mus musculus
Database: miEAA, miRTarBase mature

microRNAs (1):
mmu-let-7b-5p
